Organism: Saccharomyces cerevisiae S288C
Source: Saccharomyces Genome Database phenotype annotations

Genes whose perturbation gives this phenotype (4):
- PGM2 (phosphoglucomutase PGM2): overexpression, classical genetics, overproducer exhibits faster growth on galactose and increased ethanol production PMID:21246509
- TUP1 (chromatin-silencing transcriptional regulator TUP1): dominant negative, classical genetics, overproduction of a C-terminally truncated allele causes faster growth on galactose, increased ethan PMID:21246509; null, classical genetics, null mutant exhibits faster growth on galactose but not increased ethanol production PMID:21246509
- SNR84 (ncRNA): overexpression, classical genetics, overproducer exhibits faster growth on galactose and increased ethanol production PMID:21246509
- SEC53 (phosphomannomutase SEC53): overexpression, classical genetics, overproducer exhibits faster growth on galactose and increased ethanol production PMID:21246509

Phenotype: fermentative growth: increased rate (galactose)
Parent terms: is a fermentative growth: increased rate
